# subserous uterine fibroid

Organism: Mus musculus
Source: Alliance of Genome Resources disease annotations
Evidence codes: IEA electronic annotation

An uterine fibroid that is located adjacent to the outside of the uterus.

Associated genes (1):
- Tnrc6b (trinucleotide repeat containing 6b): implicated via orthology, IEA based on TNRC6B (Hsa)

Identifier: DOID:13560
Synonyms: subserous leiomyoma of uterus
Parent terms: is a uterine fibroid
